microRNA set: UUGAGCG
Species: Gallus gallus
Database: miEAA, miRBase Seed family mature

microRNAs (1):
gga-miR-1707
